Organism: Sus scrofa
Source: Gene Ontology annotations
Aspect: biological process
Evidence codes: IBA biological aspect of ancestor; IEA electronic annotation

Genes annotated directly (2):
- CEND1: involved in, IBA
- FAIM2 (Fas apoptotic inhibitory molecule 2): involved in, IEA

GO term: cerebellar Purkinje cell differentiation
The process in which neuroblasts acquire specialized structural and/or functional features that characterize the mature cerebellar Purkinje cell. Differentiation includes the processes involved in commitment of a neuroblast to a Purkinje cell fate. A Purkinje cell is an inhibitory GABAergic neuron found in the cerebellar cortex that projects to the deep cerebellar nuclei and brain stem.
Identifier: GO:0021702
Parent terms: is a cell differentiation in hindbrain; is a central nervous system neuron differentiation; is a GABAergic neuron differentiation; part of cerebellar Purkinje cell layer formation
